Organism: Danio rerio
Source: FishEnrichr library GO Biological Process GeneRIF Predicted zscore
Set type: genes predicted for the term from their co-expression with genes already linked to it

Genes (60):
- ahi1 (Abelson helper integration site 1)
- aldh1a2 (aldehyde dehydrogenase 1 family, member A2)
- anln (anillin, actin binding protein)
- aspm (assembly factor for spindle microtubules)
- asz1 (ankyrin repeat, SAM and basic leucine zipper domain containing 1)
- bbs7 (Bardet-Biedl syndrome 7)
- brca2 (BRCA2 DNA repair associated)
- casp2 (caspase 2, apoptosis-related cysteine peptidase)
- cc2d2a (coiled-coil and C2 domain containing 2A)
- cdc14aa (cell division cycle 14Aa)
- cdkl1 (cyclin dependent kinase like 1 (CDC2 related kinase))
- cep290 (centrosomal protein 290)
- cep72 (centrosomal protein 72)
- cetn4 (centrin 4)
- cfap298 (cilia and flagella associated protein 298)
- cfap53 (cilia and flagella associated protein 53)
- cftr (CF transmembrane conductance regulator)
- cpap (centrosome assembly and centriole elongation protein)
- daw1 (dynein assembly factor with WD repeats 1)
- ddx4 (DEAD-box helicase 4)
- dmrt1 (doublesex and mab-3 related transcription factor 1)
- dnaaf4 (dynein axonemal assembly factor 4)
- drc4 (dynein regulatory complex subunit 4)
- dzip1l (DAZ interacting zinc finger protein 1 like)
- elavl2 (ELAV like RNA binding protein 2)
- elovl4b (ELOVL fatty acid elongase 4b)
- esco2 (establishment of sister chromatid cohesion N-acetyltransferase 2)
- fabp7a (fatty acid binding protein 7, brain, a)
- foxj1a (forkhead box J1a)
- gja1b (gap junction protein alpha 1b)
- gsdf (gonadal somatic cell derived factor)
- hmmr (hyaluronan mediated motility receptor)
- ift54 (intraflagellar transport 54)
- ift56 (intraflagellar transport 56)
- ift88 (intraflagellar transport 88 homolog)
- irag2 (inositol 1,4,5-triphosphate receptor associated 2)
- itgb8 (integrin subunit beta 8)
- kif11 (kinesin family member 11)
- kif17 (kinesin family member 17)
- map9 (microtubule-associated protein 9)
- mlc1 (modulator of VRAC current 1)
- mmp9 (matrix metallopeptidase 9)
- nptx2a (neuronal pentraxin 2a)
- nusap1 (nucleolar and spindle associated protein 1)
- odad3 (outer dynein arm docking complex subunit 3)
- pde6c (phosphodiesterase 6C, cGMP-specific, cone, alpha prime)
- pgr (progesterone receptor)
- piwil2 (piwi-like RNA-mediated gene silencing 2)
- prok2 (prokineticin 2)
- racgap1 (Rac GTPase activating protein 1)
- rnf213a (ring finger protein 213a)
- ruvbl2 (RuvB-like AAA ATPase 2)
- sema6d (semaphorin 6D)
- slc2a10 (solute carrier family 2 member 10)
- slc4a4a (solute carrier family 4 member 4a)
- stk36 (serine/threonine kinase 36 (fused homolog, Drosophila))
- sycp1 (synaptonemal complex protein 1)
- tmem67 (transmembrane protein 67)
- ttll3 (tubulin tyrosine ligase-like family, member 3)
- wee1 (WEE1 G2 checkpoint kinase)

Gene set: photoreceptor cell morphogenesis (GO:0008594)
